phosphatidylinositol 3-kinase inhibitor activity
Mus musculus, Gene Ontology annotations

Binds to and decreases the activity of a phosphatidylinositol 3-kinase (PI3K).

Identifier: GO:0141039
Parent terms: is a phosphatidylinositol 3-kinase regulator activity
Aspect: molecular function
Evidence codes: IDA direct assay; IEA electronic annotation; ISO sequence orthology; ISS sequence or structural similarity

Genes annotated directly (7):
- Atg14 (autophagy related 14): enables, IEA
- Pik3ip1 (phosphoinositide-3-kinase interacting protein 1): enables, IDA PMID:18632611; IEA; ISO
- Rubcn (RUN domain and cysteine-rich domain containing, Beclin 1-interacting protein): enables, IEA
- Trim27 (tripartite motif-containing 27): enables, ISS; IEA; ISO
- Washc1 (WASH complex subunit 1): enables, IDA (has input Becn1) PMID:23974797
- Wdr81 (WD repeat domain 81): enables, ISS; IEA; ISO
- Wdr91 (WD repeat domain 91): enables, IEA; ISS; ISO
